Transcription factor: ZNF736 (zinc finger protein 736)
Species: Homo sapiens
Database: ChEA3 tissue library, fibroblast
Content: genes co-expressed with the factor in samples of this tissue

Co-expressed genes (300):
MSH6, ZNF676, BNIP3P30, SMG1P1, ESCO2, RP11-73B8.2, MSH2, DYRK1A, ZNF699, ZNF479, ZNF729, ZFP30, ZNF723, SMCHD1, LRPPRC, SMG1, RLIM, CEP192, BNIP3P35, MARK2P11, BNIP3P31, RYKP1, VN1R88P, MED13, LIFR,
ZNF680P1, ZNF607, SPATA31C2, AACSP1, ZNF492, SLC9A3P2, NUP155, FOXN2, SMG1P3, DHRS2, NUFIP2, ZNF730, VN1R85P, HAPSTR1, BACH1, ZNF460, ZNF714, OR7E19P, RNMT, NSD1, ZNF738, ANAPC1, SKP2, CCDC144NL, OR2L13,
ZNF733P, OR7H1P, FIGNL1, TOPBP1, DDX18, ZNF841, PPM1B, PCLO, AC004004.2, ICE1, NUCKS1, FRG2EP, DIDO1, KLHL11, BRWD1, DEK, PANK3, H2AC19, UBTFL3, DPY19L2P2, USP37, RANBP2, DDX17, UBTFL5, DDX6,
THAP12P8, B4GALNT2, RBM12, RBM15, THADA, TAOK1, NEDD4, SLF2, TPST2P1, H1-2, SFTA3, TMPO, FRK, ARFGEF2, KIAA1328, XRCC2, ZNF727, RP11-445J14.1, SP3, RBM12B, H2AZ2, TIGD1, NOPCHAP1, KNTC1, FAM241A,
MAPK9, H2BC18, AC092664.1, TRIO, MIER3, CTDSPL2, POLQ, MYORG, KPNA5, MED9, FTCD, PRKCE, BNIP3P24, NUP153, ZBTB37, HAUS6, ADAMTSL3, H1-4, PDS5A, SFT2D2, ZNF431, ZNF679, SULT1B1, RP11-561N12.2, MCFD2,
PARP15, FBXW11, MIMS1, ZNF471, PURB, ZNF24, CCDC125, FAM228B, ZNF354C, FRYL, ADARB1, WAPL, RP11-17E4.1, ZNF542P, PLCG2, BLOC1S6, CDK12, TOP2A, FSIP2, DNM1P51, L2HGDH, MIPOL1, TMEM212, NKX2-1, MED13L,
RP11-823P9.3, RIF1, CH17-53B9.2, STOX1, H1-6, INTU, POMK, C1QL4, ZNF98, BRIP1, TMEM45A, PPP1CC, PRKDC, SOCS5, WDPCP, ORC4, ZNF299P, G3BP1, KIF11, RP11-740C1.2, TICRR, ERVW-1, FEM1B, UNC80, SYNE2,
BIRC6, XPO1, TASOR2, H2AC11, RASEF, SMAD5, ATP9B, ZNF776, NHLRC2, ZNF850, TRA2B, ZNF451, SMAD4, ZNF695, MORC4, PGM5P2, RP11-506H20.2, ZNF208, ZKSCAN5, MPP7, ZNF519, DNAH11, CAND1, ALMS1, TEX19,
RP11-192H23.4, ZDBF2, PLCXD2, ASB3, ZNF562, TBC1D8B, RPS15A, TRAPPC10, MRGBP, UHMK1, ASTN2, NCKAP1, DTL, NUP205, PPP4R1, MAPKAPK5, SLC2A3P4, TSSC2, CYSLTR1, AL023806.1, PRP4K, BNIP3P29, ZNF849P, TMEM182, CTD-2561J22.2,
ERCC6L, USP24, ZNF45, LNPEP, SLC38A9, ZNF718, STAG3, RBAK, BBS5, HNRNPU, CFAP54, HLTF, MCM2, SMAD2, HLA-DQA1, ZNF543, H2BC8, SALL3, BCHE, MATR3, LONRF2P1, ARPP19, VMA21, LMNB1, GINS1,
HASPIN, MIB1, ZNF678, CYP3A5, ADNP2, CBX5, SRSF1, MGA, GID8, H2BC27P, MRPS30, LRBA, H2AC13, REL, RP11-10F11.3, RP11-440D17.2, MESTP1, METTL21A, RBM39, ZNF217, CLPTM1L, SETX, H2BC21, BMPR1A, FTO,
RBM27, TRIP13, RBL1, H3C3, BTAF1, UGT8, PPP4R2, RFWD3, HECTD1, ZNF788P, ZNF770, OR2X1P, CBX3, MEIOB, ATP10B, ZNF91, STARD7, KYNU, VAPB, WDR74, ZNF708, CSE1L, USP9X, KBTBD2, TLK2
